# peptidoglycan catabolic process

Organism: Macaca mulatta
Source: Gene Ontology annotations
Aspect: biological process
Evidence codes: IEA electronic annotation

The chemical reactions and pathways resulting in the breakdown of peptidoglycans, any of a class of glycoconjugates found in bacterial cell walls and consisting of long glycan strands of alternating residues of beta-(1,4) linked N-acetylglucosamine and N-acetylmuramic acid, cross-linked by short peptides.

Genes annotated directly: involved in, IEA (6):
LYG1, LYG2, PGLYRP1, PGLYRP2, PGLYRP3, PGLYRP4

Identifier: GO:0009253
Synonyms: murein catabolic process; murein catabolism; peptidoglycan breakdown; peptidoglycan catabolism; peptidoglycan degradation
Parent terms: is a peptidoglycan metabolic process; is a glycosaminoglycan catabolic process
